negative regulation of meiotic cell cycle
Mus musculus, Gene Ontology annotations

Any process that stops, prevents or reduces the rate or extent of progression through the meiotic cell cycle.

Identifier: GO:0051447
Synonyms: down regulation of progression through meiotic cell cycle; down-regulation of progression through meiotic cell cycle; downregulation of progression through meiotic cell cycle; negative regulation of meiotic cell cycle progression; negative regulation of progression through meiotic cell cycle
Parent terms: is a negative regulation of cell cycle; is a regulation of meiotic cell cycle; is a negative regulation of reproductive process
Regulates: negatively regulates meiotic cell cycle
Child terms with annotated genes: negative regulation of meiotic nuclear division (13); negative regulation of meiotic cell cycle phase transition (7); negative regulation of meiotic cell cycle process involved in oocyte maturation (1)
Aspect: biological process
Evidence codes: IMP mutant phenotype; ISO sequence orthology; ISS sequence or structural similarity

Genes annotated directly (5):
- Dusp1 (dual specificity phosphatase 1): involved in, ISS
- Nppc (natriuretic peptide type C): acts upstream of or within, IMP (negatively regulates meiotic cell cycle) PMID:20947764; ISO
- Npr2 (natriuretic peptide receptor 2): acts upstream of or within, IMP (negatively regulates meiotic cell cycle) PMID:20947764
- Prkaca (protein kinase, cAMP dependent, catalytic, alpha): involved in, ISO
- Prkacb (protein kinase, cAMP dependent, catalytic, beta): involved in, ISO

Further genes annotated to more specific terms (21):
- Chfr (checkpoint with forkhead and ring finger domains)
- Dmrt1 (doublesex and mab-3 related transcription factor 1)
- Fbxo43 (F-box protein 43)
- Fbxo5 (F-box protein 5)
- Grb14 (growth factor receptor bound protein 14)
- Hormad1 (HORMA domain containing 1)
- Hormad2 (HORMA domain containing 2)
- Lif (leukemia inhibitory factor)
- Mos (Mos proto-oncogene, serine/threonine kinase)
- Nanos2 (nanos C2HC-type zinc finger 2)
- Obox4 (oocyte specific homeobox 4)
- Osm (oncostatin M)
- Ovol1 (ovo like zinc finger 1)
- Pdik1l (PDLIM1 interacting kinase 1 like)
- Pkmyt1 (protein kinase, membrane associated tyrosine/threonine 1)
- Rad1 (RAD1 checkpoint DNA exonuclease)
- Rps6ka2 (ribosomal protein S6 kinase A2)
- Stk35 (serine/threonine kinase 35)
- Trip13 (thyroid hormone receptor interactor 13)
- Ttk (Ttk protein kinase)
- Zfy2 (zinc finger protein 2, Y-linked)
